Organism: Homo sapiens
Source: Harmonizome dataset GeneRIF Biological Term Annotations
Set type: biological term
Association: gene-biological term associations from literature-supported statements describing functions of genes
Measurement: association by literature curation

Genes (17):
- SELPLG (selectin P ligand)
- BAD (BCL2 associated agonist of cell death)
- NOS1 (nitric oxide synthase 1)
- NAMPT (nicotinamide phosphoribosyltransferase)
- FOXP2 (forkhead box P2)
- HSPA5 (heat shock protein family A (Hsp70) member 5)
- MAP1LC3A (microtubule associated protein 1 light chain 3 alpha)
- EPHX1 (epoxide hydrolase 1)
- CLEC4G (C-type lectin domain family 4 member G)
- PRNP (prion protein (Kanno blood group))
- RELA (RELA proto-oncogene, NF-kB subunit)
- NOS3 (nitric oxide synthase 3)
- MLLT11 (MLLT11 transcription factor 7 cofactor)
- NOX4 (NADPH oxidase 4)
- CLEC4M (C-type lectin domain family 4 member M)
- BDKRB2 (bradykinin receptor B2)
- HINT1 (histidine triad nucleotide binding protein 1)

Set: hint
